# organism oxidative stress resistant WBPhenotype:0001663

Organism: Caenorhabditis elegans
Source: WormEnrichr library Phenotypes WormBase 2018
Set type: genes associated with a phenotype

Genes (79):
aak-1 aka-1 alh-1 ari-2 C03H5.3 C48B6.2 cct-2 cif-1 clk-2 csn-1 csn-2 csn-3 csn-4 csn-5 csn-6 cyn-13 cyp-35C1 daf-16 daf-2 daf-3 daf-4 ddl-1 ddl-2 eak-7 ech-6
eef-1A.1 eef-1A.2 eef-1B.1 eef-1G eef-2 egl-9 eif-1 eif-1.A ent-1 ent-5 F30A10.9 F53H1.3 fah-1 ftn-1 gclm-1 hda-2 hif-1 hsb-1 ife-1 ife-2 ifg-1 lbp-6 let-502 let-60 let-765
M01E5.4 mce-1 mct-6 mir-34 natc-1 ntfc-1 pdcd-2 phb-1 phb-2 pigb-1 R07E5.19 R13H8.3 R13H8.5 rbpl-1 riok-1 rpn-9 rsks-1 sam-4 sdhb-1 stn-1 tif-1A tkt-1 tpi-1 ttc-4 ubl-5
vang-1 vps-34 wdr-23 Y116A8C.33
